# PMC3547545 F1

Organism: Homo sapiens
Source: Enrichr library PFOCR Pathways 2023
Set type: genes read from a pathway figure of a published paper
Resource: https://pfocr.wikipathways.org/

Genes (24):
AKT3 IRS4 PDK3 IGFBP2 INS2 PDK4 IGFBP4 INSR PIK3CB IGFBP5 PIK3R3 IGFBP3 PIK3R2 INS PDK2 PDK1 IRS2 IRS1 PIK3CA AKT2 PIK3R1 AKT1 IGFBP1 IGFBP6

Study: PMC3547545
